# regulation of metal ion transport

Organism: Homo sapiens
Source: Gene Ontology annotations
Aspect: biological process
Further genes annotated only to more specific terms: 326
Evidence codes: IEA electronic annotation

Any process that modulates the frequency, rate, or extent of metal ion transport. Metal ion transport is the directed movement of metal ions, any metal ion with an electric charge, into, out of or within a cell, or between cells, by means of some agent such as a transporter or pore.

Genes annotated directly: involved in, IEA (4):
P2RX4 AKAP6 CACNA1D NOS1

Identifier: GO:0010959
Parent terms: is a regulation of monoatomic ion transport
Regulates: regulates metal ion transport
Child terms with annotated genes: regulation of sodium ion transport (67); regulation of iron ion transport (8); regulation of potassium ion transport (79); regulation of calcium ion transport (210); regulation of zinc ion transport (2); regulation of copper ion transmembrane transport (1)
